Gene list: PMC4673238 F5
Species: Homo sapiens
Database: Enrichr library PFOCR Pathways 2023
Study: PMC4673238
Set type: genes read from a pathway figure of a published paper
Resource: https://pfocr.wikipathways.org/

Genes (9):
- FYN (FYN proto-oncogene, Src family tyrosine kinase)
- TEC (tec protein tyrosine kinase)
- ITK (IL2 inducible T cell kinase)
- CBL (Cbl proto-oncogene)
- LCK (LCK proto-oncogene, Src family tyrosine kinase)
- GRP (gastrin releasing peptide)
- LAT (linker for activation of T cells)
- GRB2 (growth factor receptor bound protein 2)
- JUN (Jun proto-oncogene, AP-1 transcription factor subunit)
